# Triple A syndrome

Organism: Homo sapiens
Source: Enrichr library Rare Diseases AutoRIF Gene Lists
Set type: genes associated with a disease
Resource: https://amp.pharm.mssm.edu/geneshot/

Genes (61):
AAAS, ACD, APTX, AURKA, BCL2, BNIP3, CGA, CYP11B1, CYP17A1, CYP21A2, DHCR24, DUSP1, ERG, FOXM1, FTH1, GMPPA, GMPPB, GNRHR, HAO1, HESX1, HGD, INA, KISS1R, KRT8, L1CAM,
LAMP1, LHX4, LIG1, MC2R, MRAP, NAPB, NDC1, NNT, NR0B1, NUDT1, NUP210, NUP62, PGRMC2, POLE, POM121, POMC, PROK2, PROKR2, PROP1, PTGS2, PTH, SCARA3, SCN8A, SOD1, SOD2,
SOX3, SP6, SPTLC1, SRI, STAR, STS, TAC3, TACR3, TRAPPC11, TYR, XRCC1
